Disease: Perrault syndrome 7
Species: Rattus norvegicus
Database: Alliance of Genome Resources disease annotations
Description: A Perrault syndrome that is characterized by sensorineural hearing loss and ovarian insufficiency in females and that has material basis in compound heterozygous or homozygous mutation in the DAP3 gene on chromosome 1q22.
Identifier: DOID:0061073
Synonyms: PRLTS7
Parent terms: is a Perrault syndrome
Evidence codes: IEA electronic annotation

Associated genes (1):
- Dap3 (death associated protein 3): implicated via orthology, IEA based on DAP3 (Hsa)
